Organism: Macaca mulatta
Source: Gene Ontology annotations
Aspect: molecular function
Evidence codes: IEA electronic annotation; ISS sequence or structural similarity

Genes annotated directly (1):
- CXADR (CXADR Ig-like cell adhesion molecule): enables, IEA; ISS

Genes annotated directly: enables, IEA (57):
NSF SNTG2 CNTNAP4 MAP2K2 CLDN16 LPAR2 TMEM88 PRKN PLEKHA2 EXOC4 SLC22A5 CRIM1 ABTB3 SHISA6 FZD7 SLC22A12 ACVR2A ADAM17 FZD4 FZD8 USHBP1 CADM1 PSEN1 CLCN3 GPR37
TBC1D10A F11R NKD1 FZD2 DOCK4 LLGL2 SLC22A4 ARHGAP29 LNX2 KCNJ4 SHISA9 CIT NHERF1 SRR GNG5 RAPGEF2 FZD3 KIF14 ARHGEF16 GRID2 SDC2 ACOX1 CFTR CCDC88C PLEKHA1
LNX1 RPS6KA1 PDZK1 ADRB1 ADGRB1 MUSK SSTR2

GO term: PDZ domain binding
Binding to a PDZ domain of a protein, a domain found in diverse signaling proteins.
Identifier: GO:0030165
Synonyms: DHR-domain binding; GLGF-domain binding
Parent terms: is a protein domain specific binding
